polyamine transport
Candida albicans SC5314, Gene Ontology annotations

The directed movement of polyamines, organic compounds containing two or more amino groups, into, out of or within a cell, or between cells, by means of some agent such as a transporter or pore.

Identifier: GO:0015846
Parent terms: is a nitrogen compound transport
Child terms with annotated genes: spermine transport (2); putrescine transport (1); spermidine transport (4)
Aspect: biological process
Evidence codes: IGI genetic interaction

Genes annotated directly (1):
- GPT1 (Gpt1p): acts upstream of or within, IGI with SGD:S000001667 PMID:11284011

Further genes annotated to more specific terms (5):
DUR3, FLU1, TPO4, CAALFM_C503480CA, TPO3
